Compounds and their targets, Probes & Drugs
Organism: Homo sapiens

PD180601: PRKDC (biochemical pActivity 5.96; cellular pActivity 5.92)
PD183232: PRKDC (biochemical pActivity 6.0)
PD180579: PRKDC (biochemical pActivity 6.14; cellular pActivity 6.16)
PD180585: PRKDC (biochemical pActivity 6.16)
CB-5083: PRKDC (biochemical pActivity 6.3); VCP (inhibitor; biochemical pActivity 7.96; cellular pActivity 6.17)
PD183122: PRKDC (biochemical pActivity 6.35)
PD183078: PRKDC (biochemical pActivity 6.42)
PD180594: PRKDC (biochemical pActivity 6.4; cellular pActivity 6.41); XRCC5 (biochemical pActivity 4.9); XRCC6 (biochemical pActivity 4.9)
PD180586: PRKDC (biochemical pActivity 6.52)
PD179962: PRKDC (biochemical pActivity 6.66; cellular pActivity 6.66)
PD179914: PRKDC (biochemical pActivity 6.75; cellular pActivity 6.75)
SU-11752: PRKDC (biochemical pActivity 6.89)
PD183301: PRKDC (biochemical pActivity 7.4)
(R)-M3814: PRKDC (biochemical pActivity 7.73)
M3814: PRKDC (biochemical pActivity 8.02); KCNH2 (biochemical pActivity 4.8; cellular pActivity 4.8)
ZL-2201: PRKDC (biochemical pActivity 9.0)
PD183326: PRKDC (cellular pActivity 4.96)
PD182727: PRKDC (cellular pActivity 5.09)
PD183335: PRKDC (cellular pActivity 5.09)
PD179715: PRKDC (cellular pActivity 5.11)
PD179876: PRKDC (cellular pActivity 5.11)
PD180997: PRKDC (cellular pActivity 5.14)
PD182282: PRKDC (cellular pActivity 5.18)
PD180719: PRKDC (cellular pActivity 5.21)
PD182952: PRKDC (cellular pActivity 5.23)
PD182980: PRKDC (cellular pActivity 5.27)
PD182358: PRKDC (cellular pActivity 5.29)
PD179809: PRKDC (cellular pActivity 5.33)
PD183365: PRKDC (cellular pActivity 5.33)
PD180602: PRKDC (cellular pActivity 5.38)
PD182281: PRKDC (cellular pActivity 5.49)
PD182877: PRKDC (cellular pActivity 5.49)
NU-7107: PRKDC (cellular pActivity 5.49)
PD180998: PRKDC (cellular pActivity 5.51)
PD180996: PRKDC (cellular pActivity 5.6)
PD181824: PRKDC (cellular pActivity 5.6)
PD180596: PRKDC (cellular pActivity 5.64)
PD180580: PRKDC (cellular pActivity 5.65)
PD180235: PRKDC (cellular pActivity 5.7)
PD180588: PRKDC (cellular pActivity 5.7)
